# death receptor activity

Organism: Rattus norvegicus
Source: Gene Ontology annotations
Aspect: molecular function
Evidence codes: IBA biological aspect of ancestor; ISO sequence orthology

Combining with an extracellular messenger (called a death ligand), and transmitting the signal from one side of the plasma membrane to the other to initiate apoptotic or necrotic cell death.

Genes annotated directly (2):
- Nradd (neurotrophin receptor associated death domain): enables, IBA
- Ngfr (nerve growth factor receptor): enables, IBA; ISO

Further genes annotated to more specific terms (7):
- Eda2r (ectodysplasin A2 receptor)
- Fas (Fas cell surface death receptor)
- Tnfrsf11a (TNF receptor superfamily member 11A)
- Tnfrsf18 (TNF receptor superfamily member 18)
- Tnfrsf1a (TNF receptor superfamily member 1A)
- Tnfrsf1b (TNF receptor superfamily member 1B)
- Tnfrsf4 (TNF receptor superfamily member 4)

Identifier: GO:0005035
Parent terms: is a transmembrane signaling receptor activity
Child terms with annotated genes: tumor necrosis factor receptor activity (7)
